# gastrulation with mouth forming second

Organism: Rattus norvegicus
Source: Gene Ontology annotations
Aspect: biological process
Evidence codes: IEA electronic annotation; ISO sequence orthology; ISS sequence or structural similarity; NAS non-traceable author statement

A gastrulation process in which the initial invagination becomes the anus and the mouth forms second.

Genes annotated directly (9):
- Lhx1 (LIM homeobox 1): acts upstream of or within, ISO | involved in, ISS
- Lrp5 (LDL receptor related protein 5): acts upstream of or within, ISO | involved in, IEA
- Lrp6 (LDL receptor related protein 6): acts upstream of or within, ISO | involved in, IEA
- Nat8 (N-acetyltransferase 8): involved in, ISS; IEA; ISO
- Nat8b (N-acetyltransferase 8B): involved in, NAS PMID:11397015
- Nat8f1 (N-acetyltransferase 8 (GCN5-related) family member 1): involved in, NAS PMID:11397015
- Nat8f3 (N-acetyltransferase 8 (GCN5-related) family member 3): involved in, NAS PMID:11397015
- Nat8f5 (N-acetyltransferase 8 (GCN5-related) family member 5): involved in, NAS PMID:11397015
- Ugdh (UDP-glucose 6-dehydrogenase): acts upstream of or within, ISO | involved in, ISS; ISO

Genes annotated directly: acts upstream of or within, ISO (17):
Acvr1 Nsd1 Smad4 Nodal Frs2 Chrd Dact1 Zbtb17 Ldb1 Acvr2b Ctnnb1 Acvr2a Gata4 Rnf2 Tenm4 Amot Plpp3

Further genes annotated to more specific terms (11):
Crb2, Ets2, Foxa2, Gdf3, Hhex, Megf8, Otx2, Prickle1, Srf, Wnt5a, Zic3

Identifier: GO:0001702
Synonyms: deuterostomic gastrulation
Parent terms: is a gastrulation
Child terms with annotated genes: ingression involved in gastrulation with mouth forming second (1); epiboly involved in gastrulation with mouth forming second (1); primitive streak formation (12)
